Organism: Mus musculus
Source: MSigDB 2026.2.Mm, GO biological process

Members (48):
Pvrig, Fgl1, Dusp22, Lyn, Dgkz, Ptpn11, Nck1, Csk, Cd5, Fcrl5, Pawr, Pdcd1, Laptm5, Phpt1, Btrc, Cd86, Cd72, Plcl2, Dusp3, Cbl, Itpripl1, Elf1, Thy1, Cd300a, Ezr,
Gps2, Sh2d1a, Ptpn2, Ubash3a, Ptprj, Pdcd1lg2, Cd160, Lag3, Cd80, Lgals3, Ptpn22, Cd22, Ptpn6, Prnp, Lpxn, Ctla4, Btnl2, Fyn, Ceacam1, Cblb, Btn2a2, Cd274, Sla2

Gene list: GOBP_NEGATIVE_REGULATION_OF_ANTIGEN_RECEPTOR_MEDIATED_SIGNALING_PATHWAY
negative regulation of antigen receptor-mediated signaling pathway
Exact source: GO:0050858
